Organism: Homo sapiens
Source: Enrichr library PheWeb 2019
Set type: genes mapped to variants associated with a trait
Resource: http://pheweb.sph.umich.edu/

Genes (28):
- ACSBG2 (acyl-CoA synthetase bubblegum family member 2)
- ACTL9 (actin like 9)
- API5 (apoptosis inhibitor 5)
- ASB1 (ankyrin repeat and SOCS box containing 1)
- CDKAL1 (CDKAL1 threonylcarbamoyladenosine tRNA methylthiotransferase)
- DPP6 (dipeptidyl peptidase like 6)
- GPC5 (glypican 5)
- HLX (H2.0 like homeobox)
- HS2ST1 (heparan sulfate 2-O-sulfotransferase 1)
- HSD17B12 (hydroxysteroid 17-beta dehydrogenase 12)
- KSR2 (kinase suppressor of ras 2)
- LRRC4C (leucine rich repeat containing 4C)
- MTARC1 (mitochondrial amidoxime reducing component 1)
- NPAP1 (nuclear pore associated protein 1)
- NTRK2 (neurotrophic receptor tyrosine kinase 2)
- PDE7B (phosphodiesterase 7B)
- PRKG1 (protein kinase cGMP-dependent 1)
- RFX2 (regulatory factor X2)
- RP5-1052I5.2
- RYR2 (ryanodine receptor 2)
- SEL1L (SEL1L adaptor subunit of SYVN1 ubiquitin ligase)
- SELENOF (selenoprotein F)
- SH3BP4 (SH3 domain binding protein 4)
- SLC1A3 (solute carrier family 1 member 3)
- SNTG2 (syntrophin gamma 2)
- TEK (TEK receptor tyrosine kinase)
- TRARG1 (trafficking regulator of GLUT4 (SLC2A4) 1 (gene/pseudogene))
- TTC17 (tetratricopeptide repeat domain 17)

Set: Other acquired deformities of limbs
